# positive regulation of ATP-dependent activity

Organism: Bos taurus
Source: Gene Ontology annotations
Aspect: biological process
Evidence codes: IDA direct assay; ISS sequence or structural similarity

Any process that activates or increases the rate of an ATP-dependent activity.

Genes annotated directly (4):
- TOR1AIP1 (torsin 1A interacting protein 1): involved in, ISS
- RGN (regucalcin): involved in, ISS
- GABARAPL2 (GABA type A receptor associated protein like 2): involved in, IDA PMID:10747018
- DNAJC24 (DnaJ heat shock protein family (Hsp40) member C24): involved in, ISS

Further genes annotated to more specific terms (2):
ATP2A1, IGF1

Identifier: GO:0032781
Synonyms: positive regulation of adenosinetriphosphatase activity; positive regulation of ATPase activity; up regulation of ATPase activity; up-regulation of ATPase activity; upregulation of ATPase activity
Parent terms: is a regulation of ATP-dependent activity; is a positive regulation of molecular function
Child terms with annotated genes: positive regulation of ATPase-coupled calcium transmembrane transporter activity (1); positive regulation of P-type sodium:potassium-exchanging transporter activity (1)
